Organism: Homo sapiens
Source: Harmonizome dataset GeneRIF Biological Term Annotations
Set type: biological term
Association: gene-biological term associations from literature-supported statements describing functions of genes
Measurement: association by literature curation

Genes (8):
- DDX39B (DExD-box helicase 39B)
- CFTR (CF transmembrane conductance regulator)
- F7 (coagulation factor VII)
- RNU1-4 (RNA, U1 small nuclear 4)
- FANCC (FA complementation group C)
- SART3 (spliceosome associated factor 3, U4/U6 recycling protein)
- SMN1 (survival of motor neuron 1, telomeric)
- GEMIN5 (gem nuclear organelle associated protein 5)

Set: snrnas
